Organism: Canis lupus familiaris
Source: Gene Ontology annotations
Aspect: biological process
Evidence codes: IBA biological aspect of ancestor; IEA electronic annotation

Genes annotated directly (1):
- PDCL (phosducin like): involved in, IBA; IEA

GO term: heterotrimeric G-protein complex assembly
The aggregation, arrangement and bonding together of a set of components to form a heterotrimeric G-protein complex.
Identifier: GO:1902605
Synonyms: heterotrimeric G-protein complex formation
Parent terms: is a protein-containing complex assembly
